Organism: Mus musculus
Source: CellMarker 2.0
Tissue: Kidney
Condition: normal

Marker genes (3):
- Fcer1a (Fc receptor, IgE, high affinity I, alpha polypeptide): experiment (PMID 30826016)
- Mcemp1 (mast cell expressed membrane protein 1): experiment (PMID 30826016)
- Milr1 (mast cell immunoglobulin like receptor 1): experiment (PMID 30826016)

Cell type: Mast cell, Kidney
Cell Ontology: CL:0000097
Papers: Representation and relative abundance of cell-type selective markers in whole-kidney RNA-Seq data. Kidney international 2019 (PMID 30826016)
